Organism: Homo sapiens
Source: Human Phenotype Ontology gene annotations

Genes with this phenotype in their diseases (10):
- EPCAM (epithelial cell adhesion molecule): Lynch syndrome (ORPHA:144, occasional)
- KRAS (KRas proto-oncogene, GTPase): Lynch syndrome (ORPHA:144, occasional)
- MLH1 (mutL homolog 1): Muir-Torre syndrome (OMIM:158320); Lynch syndrome (ORPHA:144, occasional)
- MSH2 (mutS homolog 2): Muir-Torre syndrome (OMIM:158320); Lynch syndrome (ORPHA:144, occasional)
- MSH6 (mutS homolog 6): Lynch syndrome (ORPHA:144, occasional)
- PIK3CA (phosphatidylinositol-4,5-bisphosphate 3-kinase catalytic subunit alpha): Lynch syndrome (ORPHA:144, occasional)
- PMS1 (PMS1 homolog 1, mismatch repair system component): Lynch syndrome (ORPHA:144, occasional)
- PMS2 (PMS1 homolog 2, mismatch repair system component): Lynch syndrome (ORPHA:144, occasional)
- RSPO1 (R-spondin 1): palmoplantar keratoderma-XX sex reversal-predisposition to squamous cell carcinoma syndrome (OMIM:610644)
- TGFBR2 (transforming growth factor beta receptor 2): Lynch syndrome (ORPHA:144, occasional)

Phenotype: Laryngeal carcinoma
A carcinoma of the larynx.
Identifier: HP:0012118
Synonyms: Cancer of the larynx; Laryngeal cancer
Parent terms: is a Neoplasm of the larynx
